GO term: type B pancreatic cell apoptotic process
Species: Rattus norvegicus
Database: Gene Ontology annotations
Description: Any apoptotic process in a type B pancreatic cell, a cell located towards center of the islets of Langerhans that secretes insulin.
Identifier: GO:0097050
Synonyms: pancreatic B cell apoptosis; pancreatic beta cell apoptosis
Parent terms: is a epithelial cell apoptotic process
Aspect: biological process
Evidence codes: IEA electronic annotation; IMP mutant phenotype; ISO sequence orthology

Genes annotated directly (4):
- Capn10 (calpain 10): involved in, ISO
- Mapk8 (mitogen-activated protein kinase 8): involved in, IMP PMID:24475223
- Psmd9 (proteasome 26S subunit, non-ATPase 9): involved in, IMP PMID:16099819
- Ryr2 (ryanodine receptor 2): involved in, IEA; ISO
